desensitization of G protein-coupled receptor signaling pathway (GO:0002029)
Homo sapiens, miEAA, GO Annotations indirect mature

microRNAs (143):
hsa-miR-106a-5p hsa-miR-106b-5p hsa-miR-1206 hsa-miR-122-5p hsa-miR-1233-5p hsa-miR-1247-3p hsa-miR-127-3p hsa-miR-1270 hsa-miR-1297 hsa-miR-1303 hsa-miR-1304-3p hsa-miR-1305 hsa-miR-130a-5p hsa-miR-153-5p hsa-miR-17-5p hsa-miR-181a-5p hsa-miR-181b-5p hsa-miR-181c-5p hsa-miR-181d-5p hsa-miR-1827 hsa-miR-185-3p hsa-miR-192-5p hsa-miR-193b-5p hsa-miR-194-3p hsa-miR-1976
hsa-miR-19a-5p hsa-miR-19b-1-5p hsa-miR-19b-2-5p hsa-miR-2052 hsa-miR-20a-5p hsa-miR-20b-5p hsa-miR-211-3p hsa-miR-2276-3p hsa-miR-23a-3p hsa-miR-23b-3p hsa-miR-23c hsa-miR-26a-5p hsa-miR-26b-5p hsa-miR-302b-5p hsa-miR-302d-5p hsa-miR-3153 hsa-miR-3163 hsa-miR-3194-3p hsa-miR-335-3p hsa-miR-338-3p hsa-miR-339-5p hsa-miR-340-5p hsa-miR-3612 hsa-miR-3613-3p hsa-miR-3912-3p
hsa-miR-411-5p hsa-miR-421 hsa-miR-4262 hsa-miR-4269 hsa-miR-4270 hsa-miR-4279 hsa-miR-4441 hsa-miR-4443 hsa-miR-4455 hsa-miR-4465 hsa-miR-4514 hsa-miR-4531 hsa-miR-4639-3p hsa-miR-4668-3p hsa-miR-4668-5p hsa-miR-4676-5p hsa-miR-4683 hsa-miR-4690-3p hsa-miR-4692 hsa-miR-4709-5p hsa-miR-4711-5p hsa-miR-4722-3p hsa-miR-4742-5p hsa-miR-4795-5p hsa-miR-483-5p
hsa-miR-5001-3p hsa-miR-500b-3p hsa-miR-505-3p hsa-miR-518a-5p hsa-miR-5190 hsa-miR-519a-3p hsa-miR-519b-3p hsa-miR-519c-3p hsa-miR-519d-3p hsa-miR-520g-3p hsa-miR-520h hsa-miR-526b-3p hsa-miR-527 hsa-miR-548ac hsa-miR-548ae-3p hsa-miR-548ah-3p hsa-miR-548aj-3p hsa-miR-548am-3p hsa-miR-548aq-3p hsa-miR-548bb-3p hsa-miR-548c-3p hsa-miR-548d-3p hsa-miR-548h-3p hsa-miR-548j-3p hsa-miR-548x-3p
hsa-miR-548z hsa-miR-5685 hsa-miR-574-5p hsa-miR-575 hsa-miR-593-5p hsa-miR-602 hsa-miR-609 hsa-miR-615-3p hsa-miR-620 hsa-miR-642a-3p hsa-miR-642b-3p hsa-miR-6499-3p hsa-miR-650 hsa-miR-6715b-5p hsa-miR-6727-3p hsa-miR-6728-3p hsa-miR-6733-3p hsa-miR-6733-5p hsa-miR-6739-5p hsa-miR-6747-3p hsa-miR-6747-5p hsa-miR-6754-5p hsa-miR-6776-5p hsa-miR-6778-3p hsa-miR-6778-5p
hsa-miR-6791-3p hsa-miR-6794-3p hsa-miR-6796-3p hsa-miR-6829-3p hsa-miR-6829-5p hsa-miR-6832-5p hsa-miR-6836-3p hsa-miR-6867-5p hsa-miR-6890-3p hsa-miR-7159-5p hsa-miR-767-5p hsa-miR-769-5p hsa-miR-7847-3p hsa-miR-7850-5p hsa-miR-8064 hsa-miR-8485 hsa-miR-93-5p hsa-miR-9500
